HAS3
Homo sapiens, Harmonizome dataset Pathway Commons Protein-Protein Interactions

hyaluronan synthase 3. The protein encoded by this gene is involved in the synthesis of the unbranched glycosaminoglycan hyaluronan, or hyaluronic acid, which is a major constituent of the extracellular matrix. This gene is a member of the NODC/HAS gene family. Compared to the proteins encoded by other members of this gene family, this protein appears to be more of a regulator of hyaluronan synthesis. Alternative splicing results in multiple transcript variants. [provided by RefSeq, Dec 2010] (NCBI Entrez Gene Database, 3038)

Link: http://www.ncbi.nlm.nih.gov/gene/3038
Set type: interacting protein
Association: protein-protein associations from low-throughput or high-throughput protein-protein interaction data
Measurement: association by data aggregation

Genes (2):
- HAS2 (hyaluronan synthase 2)
- UBC (ubiquitin C)
